Galeus melastomus: curated Gene Ontology annotations
Source: UniProt-GOA
Evidence codes: ISS sequence or structural similarity

11-cis retinal binding (molecular function, GO:0005502)
- rho (Rhodopsin): enables, ISS

G protein-coupled photoreceptor activity (molecular function, GO:0008020)
- rho: enables, ISS

membrane (cellular component, GO:0016020)
- rho: located in, ISS

photoreceptor disc membrane (cellular component, GO:0097381)
- rho: located in, ISS

plasma membrane (cellular component, GO:0005886)
- rho: located in, ISS

G protein-coupled opsin signaling pathway (biological process, GO:0016056)
- rho: involved in, ISS

absorption of visible light (biological process, GO:0016038)
- rho: involved in, ISS

transducin-mediated opsin signaling pathway (biological process, GO:0141190)
- rho: involved in, ISS
